Abnormal mitochondria in muscle tissue
Homo sapiens, Enrichr library DisGeNET

Set type: genes associated with a disease
Resource: https://www.disgenet.org

Genes (29):
NDUFS3 NDUFB9 NDUFB10 TIMMDC1 NDUFA1 MT-ND1 TMEM126B NDUFA11 NDUFV2 NDUFS4 NDUFV1 NDUFAF3 NDUFS2 NDUFS1 MT-ND2 NDUFB3 NDUFAF4 NDUFAF2 NDUFS7 NDUFAF1 NDUFAF5 FOXRED1 MT-ND3 SDHA SDHD
SDHAF1 NDUFS6 NDUFS8 NUBPL
